microRNA set: GO0030315 t tubule
Species: Rattus norvegicus
Database: miEAA, miRWalk GO mature

microRNAs (8):
rno-miR-99b-5p, rno-miR-100-5p, rno-miR-30a-3p, rno-miR-223-3p, rno-miR-383-5p, rno-miR-328a-3p, rno-miR-99a-5p, rno-miR-1-3p
